Organism: Homo sapiens
Source: Harmonizome dataset HMDB Metabolites of Enzymes
Set type: metabolite
Association: protein-metabolite associations by manual literature curation
Measurement: association by literature curation

Genes (34):
CETP, MOGAT1, APOB, CES1, SLC27A1, APOA5, CD36, CPT1A, APOA1, MGLL, PNPLA4, LIPF, DGAT2, P4HB, CPT2, PNPLA3, APOE, LPL, PNLIPRP1, MOGAT2, LIPA, LIPG, MTTP, APOA4, APOC3,
PLB1, MOGAT3, CEL, DGAT1, CPT1B, LIPC, PNLIP, PNLIPRP2, LIPE

Set: TG(20:2n6/16:0/22:5(4Z,7Z,10Z,13Z,16Z))
Link: http://www.hmdb.ca/metabolites/HMDB53295
